# autoinflammatory-pancytopenia syndrome due to DNASE2 deficiency

Organism: Homo sapiens
Source: GenCC gene-disease validity submissions

Genes (1):
- DNASE2 (deoxyribonuclease 2, lysosomal): strong (autosomal recessive, Labcorp Genetics (formerly Invitae)) PMID:29259162; strong (autosomal recessive, PanelApp Australia) PMID:29259162 PMID:31775019

Identifier: MONDO:0800132
